Relations of Homo sapiens TSGA13 in curated interaction databases, through Pathway Commons

TSGA13 interacts with IGHA2 (IntAct) [PMID 28514442]; MLH1 (IntAct/BioGRID) [PMID 32296183]; PPIB (BioGRID) [PMID 26186194, 28514442, 33961781]; SCGB2A1 (IntAct/BioGRID) [PMID 26186194, 28514442, 33961781].